# DAPK2 (death associated protein kinase 2)

Organism: Homo sapiens
Source: KEA3, mentha library
Content: binding partners from mentha

Interacting proteins (8):
- APP (amyloid beta precursor protein)
- CCDC91 (coiled-coil domain containing 91)
- DAPK2 (death associated protein kinase 2)
- FAM9B (family with sequence similarity 9 member B)
- KLC3 (kinesin light chain 3)
- LLGL2 (LLGL scribble cell polarity complex component 2)
- RACGAP1 (Rac GTPase activating protein 1)
- TUBGCP5 (tubulin gamma complex component 5)
